microRNA set: steroid hormone binding
Species: Homo sapiens
Database: miEAA, miRPathDB GO Molecular function mature

microRNAs (4):
- hsa-miR-4714-3p
- hsa-miR-4256
- hsa-miR-3160-5p
- hsa-miR-18a-5p
